GO term: nicotinamide riboside metabolic process
Species: Schizosaccharomyces pombe
Database: Gene Ontology annotations
Description: The chemical reactions and pathways involving nicotinamide riboside, the product of the formation of a glycosidic bond between ribose and nicotinamide.
Identifier: GO:0046495
Synonyms: N-ribosylnicotinamide metabolic process; nicotinamide riboside metabolism
Parent terms: is a pyridine nucleoside metabolic process
Aspect: biological process
Evidence codes: ISO sequence orthology

Genes annotated directly (1):
- nrk1 (nicotinamide riboside kinase): involved in, ISO
